# Increased renal tubular phosphate reabsorption

Organism: Homo sapiens
Source: Human Phenotype Ontology gene annotations

Genes with this phenotype in their diseases (1):
- GALNT3 (polypeptide N-acetylgalactosaminyltransferase 3): tumoral calcinosis, hyperphosphatemic, familial, 1 (OMIM:211900)

Identifier: HP:0005571
Synonyms: Increased percent tubular reabsorption of phosphorus
Parent terms: is a Abnormal renal tubular resorption
